# thoracic disease

Organism: Homo sapiens
Source: DISEASES (Jensen lab), knowledge channel; confidence from 1 to 5
Further genes annotated only to more specific terms: 395

A disease of anatomical entity that is located in the thoracic cavity.

Genes annotated directly: confidence 5, MedlinePlus (26):
FGFR2, BARD1, RAD51C, CDH1, PTEN, BRCA2, XRCC2, TERT, CTLA4, TP53, STK11, CYP19A1, CASP8, LSP1, XRCC3, NBN, H19, BRCA1, MAP3K1, PALB2, BRIP1, MRE11, TOX3, ATM, RAD51,
CHEK2

Identifier: DOID:0060118
Synonyms: thoracic diseases
Parent terms: is a disease of anatomical entity
Child terms with annotated genes: heart disease (254); respiratory system disease (168); Thoracic Neoplasms (52)
